GAD Gene-Disease Associations
Organism: Homo sapiens
Source: Harmonizome
Gene-disease associations curated from genetic association studies

HFE (childhood leukemia; A leukemia that occurs in children. (Human Disease Ontology, DOID_7757))
TNFAIP1 (asthma; obesity; disease cluster belonging to disease group metabolic (Genetic Association Database))
EPHX1, GSTM1, GSTP1, GSTT1 (adenoma; carcinoma; colorectal neoplasms; disease cluster belonging to disease group cancer (Genetic Association Database))
CHRNA2, CHRNA4, CHRNB2 (epilepsy, frontal lobe;)
F2, F5, MTHFR (blood coagulation disorders; cardiovascular diseases; optic neuropathy, ischemic; disease cluster belonging to disease group cardiovascular (Genetic Association Database))
MMP1 (bronchial diseases; tracheal stenosis; tuberculosis, pulmonary; disease cluster belonging to disease group unknown (Genetic Association Database))
CYP11A1 (advanced prostate cancer; disease cluster belonging to disease group cancer (Genetic Association Database))
HLA-DQB1, HLA-DRB1, TNF (multiple sclerosis, chronic progressive)
APOA1 (high density lipoprotein.; disease cluster belonging to disease group other (Genetic Association Database))
GSTM1, GSTP1 (dermatitis, atopic; eczema allergic; prenatal exposure delayed effects; disease cluster belonging to disease group immune (Genetic Association Database))
SFTPB (sepsis; pneumonia; acute respiratory distress syndrome; disease cluster belonging to disease group infection (Genetic Association Database))
JAK2 (genetic diseases, inborn; polycythemia vera; thrombocythemia, essential; disease cluster belonging to disease group unknown (Genetic Association Database))
MDM2 (carcinoma, squamous cell; cell transformation, viral; cervical intraepithelial neoplasia; cervical neoplasm; papillomavirus infections; squamous cell carcinoma; uterine cervical neoplasms; disease cluster belonging to disease group cancer (Genetic Association Database))
ABCB1 (altered efflux of the p-glycoprotein substrate rhodamine; disease cluster belonging to disease group other (Genetic Association Database))
COL1A1 (beta thalassemia; beta-thalassemia; bone diseases, metabolic; osteoporosis; thalassemia; disease cluster belonging to disease group hematological (Genetic Association Database))
SLC2A1 (htlv-i infections; paraparesis, tropical spastic; disease cluster belonging to disease group infection (Genetic Association Database))
RNASE2, RNASE3 (tropical pulmonary eosinophilia; disease cluster belonging to disease group unknown (Genetic Association Database))
ACE (cerebral atherosclerosis)
IFNG, IL10, SLC11A1, TGFB1, TNF (epstein-barr virus infections; lymphoproliferative disorders; disease cluster belonging to disease group infection (Genetic Association Database))
DRD2, PI4KA (amphetamine-related disorders;)
ALDH2, CYP2E1 (cholesterol, hdl; blood pressure, arterial; acetaldehyde; lipid peroxide; disease cluster belonging to disease group metabolic (Genetic Association Database))
ADIPOQ (triglycerides; obesity; adiponectin; disease cluster belonging to disease group metabolic (Genetic Association Database))
ACE (obesity; ventricular dysfunction, left; disease cluster belonging to disease group metabolic (Genetic Association Database))
CYP2C9, MTHFR, VKORC1 (pulmonary embolism; venous thrombosis; disease cluster belonging to disease group cardiovascular (Genetic Association Database))
HSPA2 (gastritis, atrophic; helicobacter infections; intestinal diseases; metaplasia; precancerous conditions; disease cluster belonging to disease group infection (Genetic Association Database))
VDR (birth weight; vitamin d deficiency; disease cluster belonging to disease group metabolic (Genetic Association Database))
XRCC1 (gastritis; precancerous conditions; stomach neoplasms; disease cluster belonging to disease group cancer (Genetic Association Database))
TGFB1 (chronic renal failure; hypertension, renal; kidney failure, chronic; renal hypertension; disease cluster belonging to disease group renal (Genetic Association Database))
COL9A2 (ache, low back; low back pain; scoliosis; spinal diseases; disease cluster belonging to disease group other (Genetic Association Database))
APOE (alzheimer disease; alzheimer's disease; cardiovascular diseases; chronic disease; disease cluster belonging to disease group cardiovascular (Genetic Association Database))
